thiaminase activity
Saccharomyces cerevisiae S288C, Gene Ontology annotations

Catalysis of the reaction: H2O + thiamine = 4-amino-5-hydroxymethyl-2-methylpyrimidine + 5-(2-hydroxyethyl)-4-methylthiazole + H+.

Identifier: GO:0050334
Parent terms: is a hydrolase activity, acting on carbon-nitrogen (but not peptide) bonds
Aspect: molecular function
Evidence codes: IDA direct assay; IEA electronic annotation

Genes annotated directly (3):
- THI20 (trifunctional hydroxymethylpyrimidine kinase/phosphomethylpyrimidine kinase/thiaminase): enables, IDA PMID:15967475; IEA
- THI21 (bifunctional hydroxymethylpyrimidine kinase/phosphomethylpyrimidine kinase): enables, IEA
- THI22 (putative phosphomethylpyrimidine kinase): enables, IEA
